Organism: Danio rerio
Source: Alliance of Genome Resources disease annotations
Evidence codes: IEA electronic annotation

Associated genes (2):
- rarab (retinoic acid receptor, alpha b): implicated via orthology, IEA based on RARB (Hsa)
- raraa (retinoic acid receptor, alpha a): implicated via orthology, IEA based on RARB (Hsa)

Disease: syndromic microphthalmia 12
A syndromic microphthalmia characterized by bilateral microphthalmia, pulmonary hypoplasia, and diaphragmatic hernia that has material basis in compound heterozygous or heterozygous mutation in the RARB gene on chromosome 3p24.2.
Identifier: DOID:0111800
Synonyms: MCOPS12; microphthalmia with or without pulmonary hypoplasia, diaphragmatic hernia, and/or cardiac defects
Parent terms: is a autosomal genetic disease; is a syndromic microphthalmia
